CALB2 (Homo sapiens): relations recorded in MSigDB transcription factor motif sets

CALB2 has its expression controlled by ALX1; BACH2; JUN; MAX; MYC; NFE2; RFX1; TRAF4.